# ABAT

Organism: Homo sapiens
Source: miEAA, miRTarBase mature

microRNAs (13):
hsa-miR-4770, hsa-miR-6088, hsa-miR-335-5p, hsa-miR-4709-3p, hsa-miR-516a-3p, hsa-miR-4520-2-3p, hsa-miR-143-3p, hsa-miR-7850-5p, hsa-miR-3188, hsa-miR-4529-3p, hsa-miR-516b-3p, hsa-miR-4520-3p, hsa-miR-7162-5p
